Organism: Danio rerio
Source: FishEnrichr library Anatomy GeneRIF
Set type: genes linked to the term through PubMed papers that mention both

Genes (18):
anln, bcl6aa, gdf6a, ihha, ihhb, irx1a, lmo2, pomk, scgn, sfrp1a, sfrp5, shha, smo, sox11a, sox4a, wwtr1, yap1, zic2a

Gene set: groove
